# ribosome binding

Organism: Homo sapiens
Source: miEAA, miRPathDB GO Molecular function mature

microRNAs (7):
- hsa-miR-100-5p
- hsa-miR-16-5p
- hsa-miR-18a-5p
- hsa-miR-208a-3p
- hsa-miR-208b-3p
- hsa-miR-424-3p
- hsa-miR-548ad-3p
